Organism: Homo sapiens
Source: Harmonizome dataset PFOCR Pathway Figure Associations 2023
Set type: pathway

Genes (8):
- ARC (activity regulated cytoskeleton associated protein)
- CDH1 (cadherin 1)
- EGFR (epidermal growth factor receptor)
- GRB2 (growth factor receptor bound protein 2)
- SMAD4 (SMAD family member 4)
- SRC (SRC proto-oncogene, non-receptor tyrosine kinase)
- STAR (steroidogenic acute regulatory protein)
- VHL (von Hippel-Lindau tumor suppressor)

Gene set: PMC2278091__F1
F igure 1.– (Pathway Figure Optical Character Recognition, )
Study: PMC2278091
Link: https://pfocr.wikipathways.org/figures/PMC2278091__F1.html
